microRNA set: regulation of mitotic metaphase/anaphase transition (GO:0030071)
Species: Homo sapiens
Database: miEAA, GO Annotations indirect mature

microRNAs (623):
hsa-miR-211-5p, hsa-miR-6832-3p, hsa-miR-6086, hsa-miR-524-3p, hsa-miR-6879-5p, hsa-miR-3191-3p, hsa-miR-182-5p, hsa-miR-6129, hsa-miR-486-3p, hsa-miR-8063, hsa-miR-195-5p, hsa-miR-6735-5p, hsa-miR-450b-5p, hsa-miR-876-3p, hsa-miR-3176, hsa-miR-135b-3p, hsa-miR-3976, hsa-miR-940, hsa-miR-6878-5p, hsa-miR-548h-3p, hsa-miR-6876-5p, hsa-miR-3183, hsa-miR-4252, hsa-miR-671-5p, hsa-miR-548t-3p,
hsa-miR-6807-5p, hsa-miR-361-3p, hsa-miR-203a-5p, hsa-miR-665, hsa-miR-193b-3p, hsa-miR-6891-3p, hsa-miR-1287-5p, hsa-miR-4525, hsa-let-7c-5p, hsa-miR-6071, hsa-miR-92a-1-5p, hsa-miR-516b-3p, hsa-miR-1237-5p, hsa-miR-552-5p, hsa-miR-33a-5p, hsa-miR-4779, hsa-miR-340-5p, hsa-miR-7106-5p, hsa-miR-26b-5p, hsa-miR-92a-3p, hsa-miR-4675, hsa-miR-6507-3p, hsa-miR-509-3-5p, hsa-miR-944, hsa-miR-6134,
hsa-miR-10b-3p, hsa-miR-7977, hsa-miR-874-5p, hsa-miR-3665, hsa-miR-615-3p, hsa-miR-877-5p, hsa-miR-3529-3p, hsa-miR-331-3p, hsa-miR-5699-3p, hsa-let-7a-5p, hsa-miR-4477a, hsa-miR-4659a-3p, hsa-miR-196a-5p, hsa-miR-6795-5p, hsa-miR-519d-5p, hsa-miR-6516-5p, hsa-miR-19a-3p, hsa-miR-448, hsa-miR-6833-3p, hsa-miR-4429, hsa-miR-4301, hsa-miR-499b-5p, hsa-miR-4446-3p, hsa-miR-27b-3p, hsa-miR-5571-5p,
hsa-miR-6872-5p, hsa-miR-576-5p, hsa-miR-5698, hsa-miR-619-3p, hsa-miR-4271, hsa-miR-4649-3p, hsa-miR-675-5p, hsa-miR-9500, hsa-miR-4777-3p, hsa-miR-507, hsa-miR-3912-3p, hsa-miR-506-3p, hsa-miR-320d, hsa-miR-3130-3p, hsa-miR-15a-5p, hsa-miR-7-1-3p, hsa-miR-1913, hsa-miR-4520-5p, hsa-miR-199a-3p, hsa-miR-4689, hsa-miR-4743-3p, hsa-miR-181c-5p, hsa-miR-3928-5p, hsa-miR-4698, hsa-let-7g-3p,
hsa-miR-144-3p, hsa-miR-802, hsa-miR-3938, hsa-miR-4474-3p, hsa-miR-153-3p, hsa-miR-557, hsa-miR-3663-3p, hsa-miR-143-5p, hsa-miR-4499, hsa-miR-611, hsa-let-7b-3p, hsa-miR-525-3p, hsa-miR-7109-5p, hsa-miR-7162-5p, hsa-miR-30b-5p, hsa-miR-6734-3p, hsa-miR-139-5p, hsa-miR-6772-5p, hsa-miR-548n, hsa-miR-320b, hsa-miR-93-3p, hsa-miR-3613-5p, hsa-miR-520f-5p, hsa-miR-656-3p, hsa-miR-6730-5p,
hsa-miR-6507-5p, hsa-miR-4768-5p, hsa-miR-1260a, hsa-miR-602, hsa-miR-3613-3p, hsa-miR-3144-5p, hsa-miR-6823-5p, hsa-miR-4528, hsa-miR-382-3p, hsa-miR-1296-5p, hsa-miR-29a-5p, hsa-miR-7976, hsa-miR-585-5p, hsa-miR-6887-3p, hsa-miR-107, hsa-miR-103a-3p, hsa-miR-127-5p, hsa-let-7a-2-3p, hsa-miR-548ay-3p, hsa-miR-4749-3p, hsa-miR-3156-3p, hsa-miR-520h, hsa-miR-5193, hsa-miR-101-3p, hsa-miR-4257,
hsa-miR-2467-3p, hsa-let-7b-5p, hsa-miR-6889-5p, hsa-miR-4741, hsa-miR-6846-5p, hsa-miR-4667-3p, hsa-miR-1908-5p, hsa-miR-519e-5p, hsa-miR-33b-5p, hsa-miR-942-5p, hsa-miR-455-3p, hsa-miR-93-5p, hsa-miR-4476, hsa-miR-6823-3p, hsa-miR-5006-3p, hsa-miR-4327, hsa-miR-215-5p, hsa-miR-1909-3p, hsa-miR-874-3p, hsa-miR-548j-3p, hsa-miR-3672, hsa-miR-7113-5p, hsa-miR-4652-3p, hsa-miR-5196-5p, hsa-miR-1185-1-3p,
hsa-miR-3975, hsa-miR-221-3p, hsa-miR-222-3p, hsa-miR-3202, hsa-miR-143-3p, hsa-miR-4748, hsa-miR-34b-3p, hsa-miR-6511a-5p, hsa-miR-30a-5p, hsa-miR-767-5p, hsa-miR-6795-3p, hsa-miR-192-5p, hsa-miR-30e-5p, hsa-miR-642b-5p, hsa-miR-1294, hsa-miR-3188, hsa-miR-8066, hsa-miR-1184, hsa-miR-3185, hsa-miR-6766-5p, hsa-miR-302c-5p, hsa-miR-548l, hsa-miR-412-3p, hsa-miR-3173-3p, hsa-miR-31-5p,
hsa-miR-19a-5p, hsa-miR-376a-5p, hsa-miR-561-5p, hsa-miR-1290, hsa-miR-7854-3p, hsa-miR-1180-5p, hsa-let-7f-1-3p, hsa-miR-6756-5p, hsa-miR-7111-3p, hsa-miR-106b-3p, hsa-miR-5047, hsa-miR-3158-5p, hsa-miR-376a-2-5p, hsa-miR-409-3p, hsa-miR-342-5p, hsa-miR-326, hsa-miR-3688-5p, hsa-miR-204-5p, hsa-miR-3173-5p, hsa-miR-490-3p, hsa-miR-7162-3p, hsa-miR-10a-5p, hsa-miR-29c-3p, hsa-miR-6748-5p, hsa-miR-210-3p,
hsa-miR-4518, hsa-miR-1226-3p, hsa-miR-5088-3p, hsa-miR-5010-5p, hsa-miR-548ah-3p, hsa-miR-3160-3p, hsa-miR-765, hsa-miR-6799-3p, hsa-miR-4483, hsa-miR-548ap-3p, hsa-miR-205-3p, hsa-miR-6722-3p, hsa-miR-6128, hsa-miR-8065, hsa-miR-548at-3p, hsa-miR-4656, hsa-miR-7-2-3p, hsa-miR-6777-5p, hsa-miR-605-3p, hsa-miR-367-3p, hsa-miR-505-5p, hsa-miR-4446-5p, hsa-miR-10b-5p, hsa-miR-4447, hsa-miR-19b-3p,
hsa-miR-483-5p, hsa-miR-6818-3p, hsa-miR-548ae-3p, hsa-miR-6828-5p, hsa-miR-5572, hsa-miR-548ac, hsa-miR-5189-3p, hsa-miR-124-3p, hsa-miR-194-5p, hsa-miR-543, hsa-miR-6749-3p, hsa-miR-4723-3p, hsa-let-7e-5p, hsa-miR-1293, hsa-miR-6745, hsa-miR-196a-3p, hsa-miR-6770-3p, hsa-miR-6870-3p, hsa-miR-1182, hsa-miR-199a-5p, hsa-miR-3150b-3p, hsa-miR-17-3p, hsa-miR-1249-5p, hsa-miR-4774-5p, hsa-miR-7109-3p,
hsa-miR-5584-3p, hsa-miR-4303, hsa-miR-6884-5p, hsa-miR-6810-5p, hsa-miR-1827, hsa-miR-100-5p, hsa-miR-5702, hsa-miR-580-5p, hsa-miR-539-3p, hsa-miR-3612, hsa-miR-6752-3p, hsa-miR-23b-3p, hsa-let-7a-3p, hsa-miR-744-5p, hsa-miR-4695-3p, hsa-miR-6088, hsa-miR-22-3p, hsa-miR-222-5p, hsa-miR-146b-5p, hsa-miR-145-3p, hsa-miR-626, hsa-miR-98-5p, hsa-miR-4329, hsa-miR-885-3p, hsa-miR-3686,
hsa-miR-3128, hsa-miR-373-3p, hsa-miR-7-5p, hsa-miR-210-5p, hsa-miR-488-3p, hsa-miR-6873-3p, hsa-miR-151b, hsa-miR-328-5p, hsa-let-7i-3p, hsa-miR-3190-3p, hsa-miR-617, hsa-miR-98-3p, hsa-miR-145-5p, hsa-miR-6861-5p, hsa-miR-6890-3p, hsa-miR-3664-3p, hsa-miR-450a-2-3p, hsa-miR-432-3p, hsa-miR-4533, hsa-miR-6797-5p, hsa-miR-4421, hsa-miR-140-3p, hsa-miR-6848-5p, hsa-miR-2467-5p, hsa-miR-377-5p,
hsa-miR-6731-5p, hsa-miR-937-5p, hsa-miR-25-3p, hsa-miR-613, hsa-miR-181a-5p, hsa-miR-20a-5p, hsa-miR-6728-3p, hsa-miR-485-3p, hsa-miR-6732-3p, hsa-miR-125b-5p, hsa-miR-3180, hsa-miR-593-5p, hsa-miR-3140-5p, hsa-miR-3175, hsa-miR-484, hsa-miR-6868-5p, hsa-miR-339-5p, hsa-miR-7843-5p, hsa-miR-1301-3p, hsa-miR-7114-3p, hsa-miR-877-3p, hsa-miR-3927-3p, hsa-miR-203a-3p, hsa-miR-126-5p, hsa-miR-1303,
hsa-miR-6840-3p, hsa-miR-181b-5p, hsa-miR-5695, hsa-miR-6803-5p, hsa-miR-29b-3p, hsa-miR-3714, hsa-miR-548z, hsa-miR-6888-5p, hsa-miR-548d-3p, hsa-miR-3135b, hsa-miR-4490, hsa-miR-3920, hsa-miR-129-5p, hsa-miR-650, hsa-miR-2114-3p, hsa-miR-6721-5p, hsa-miR-192-3p, hsa-miR-6830-5p, hsa-miR-4684-5p, hsa-miR-132-3p, hsa-miR-300, hsa-miR-6875-3p, hsa-miR-891a-3p, hsa-miR-122-5p, hsa-miR-3611,
hsa-miR-4324, hsa-miR-570-3p, hsa-miR-6887-5p, hsa-miR-657, hsa-miR-4719, hsa-miR-5694, hsa-miR-1307-3p, hsa-miR-151a-5p, hsa-miR-3177-5p, hsa-miR-26a-5p, hsa-miR-4747-5p, hsa-miR-1322, hsa-miR-4720-5p, hsa-miR-377-3p, hsa-miR-4799-3p, hsa-miR-4761-3p, hsa-miR-214-5p, hsa-miR-1229-3p, hsa-miR-548aj-3p, hsa-miR-6127, hsa-miR-19b-2-5p, hsa-miR-4777-5p, hsa-miR-6864-3p, hsa-miR-3149, hsa-miR-4663,
hsa-miR-6792-3p, hsa-miR-424-3p, hsa-miR-6893-5p, hsa-miR-3131, hsa-miR-6885-5p, hsa-miR-3910, hsa-miR-4784, hsa-miR-329-5p, hsa-miR-3120-3p, hsa-miR-576-3p, hsa-miR-6816-5p, hsa-miR-6769b-3p, hsa-miR-583, hsa-miR-4652-5p, hsa-miR-6778-5p, hsa-miR-4699-5p, hsa-miR-92a-2-5p, hsa-miR-185-5p, hsa-miR-99a-5p, hsa-miR-4260, hsa-miR-30c-5p, hsa-miR-5588-5p, hsa-miR-4793-3p, hsa-miR-5692a, hsa-miR-1233-5p,
hsa-miR-4691-5p, hsa-miR-4642, hsa-miR-3944-5p, hsa-miR-6758-5p, hsa-miR-4632-5p, hsa-miR-4789-5p, hsa-miR-3692-5p, hsa-miR-515-5p, hsa-miR-16-5p, hsa-miR-4755-5p, hsa-miR-218-5p, hsa-miR-3680-3p, hsa-miR-18a-5p, hsa-miR-6512-5p, hsa-miR-3158-3p, hsa-miR-1295a, hsa-miR-4510, hsa-miR-873-3p, hsa-miR-6077, hsa-miR-3125, hsa-miR-146b-3p, hsa-miR-6876-3p, hsa-miR-1-3p, hsa-miR-548aa, hsa-miR-4277,
hsa-miR-4665-5p, hsa-miR-4467, hsa-miR-30d-5p, hsa-miR-138-2-3p, hsa-miR-3126-3p, hsa-miR-8085, hsa-miR-1252-5p, hsa-miR-503-3p, hsa-miR-3615, hsa-miR-425-5p, hsa-miR-17-5p, hsa-miR-5681a, hsa-miR-5682, hsa-miR-631, hsa-miR-7160-5p, hsa-miR-34a-5p, hsa-miR-548c-3p, hsa-miR-335-5p, hsa-miR-4768-3p, hsa-miR-21-5p, hsa-miR-200c-3p, hsa-miR-1260b, hsa-miR-485-5p, hsa-miR-593-3p, hsa-miR-4501,
hsa-miR-378a-3p, hsa-miR-1910-3p, hsa-miR-6769a-5p, hsa-miR-558, hsa-miR-942-3p, hsa-miR-3182, hsa-miR-4282, hsa-miR-216a-5p, hsa-miR-4316, hsa-miR-6873-5p, hsa-miR-628-5p, hsa-miR-296-3p, hsa-miR-6870-5p, hsa-miR-6133, hsa-miR-4708-3p, hsa-miR-183-5p, hsa-miR-4666a-3p, hsa-miR-1200, hsa-miR-3196, hsa-miR-4472, hsa-miR-423-3p, hsa-miR-3973, hsa-miR-4464, hsa-miR-6817-3p, hsa-miR-624-3p,
hsa-miR-3129-3p, hsa-miR-664a-3p, hsa-miR-223-3p, hsa-miR-7110-3p, hsa-miR-1256, hsa-miR-7111-5p, hsa-miR-4770, hsa-miR-493-3p, hsa-miR-363-5p, hsa-miR-4695-5p, hsa-miR-1251-3p, hsa-miR-6780b-5p, hsa-miR-6872-3p, hsa-miR-324-3p, hsa-miR-548x-3p, hsa-miR-24-3p, hsa-miR-18a-3p, hsa-miR-3143, hsa-miR-6895-3p, hsa-miR-589-5p, hsa-miR-1226-5p, hsa-miR-4328, hsa-miR-4725-3p, hsa-miR-545-5p, hsa-miR-186-5p,
hsa-miR-328-3p, hsa-miR-663a, hsa-miR-4306, hsa-miR-4705, hsa-miR-1275, hsa-miR-363-3p, hsa-miR-296-5p, hsa-miR-6856-5p, hsa-miR-578, hsa-miR-4750-3p, hsa-miR-181d-5p, hsa-miR-6499-3p, hsa-miR-191-3p, hsa-miR-32-5p, hsa-miR-643, hsa-miR-544a, hsa-miR-1205, hsa-miR-381-3p, hsa-miR-4451, hsa-miR-6748-3p, hsa-miR-3916, hsa-miR-4723-5p, hsa-miR-6858-5p, hsa-miR-6859-5p, hsa-miR-6831-5p,
hsa-miR-548as-3p, hsa-miR-146a-5p, hsa-miR-548am-3p, hsa-miR-3116, hsa-miR-19b-1-5p, hsa-miR-5583-5p, hsa-miR-4289, hsa-miR-4436b-3p, hsa-miR-7153-5p, hsa-miR-6827-5p, hsa-miR-3179, hsa-miR-6787-5p, hsa-miR-605-5p, hsa-miR-6760-5p, hsa-miR-4660, hsa-miR-4488, hsa-miR-92b-5p, hsa-miR-320a-3p, hsa-miR-320c, hsa-miR-6510-3p, hsa-miR-3180-3p, hsa-miR-374a-5p, hsa-miR-6072, hsa-miR-3616-3p, hsa-miR-142-3p,
hsa-miR-4697-5p, hsa-miR-4644, hsa-miR-6891-5p, hsa-miR-1266-5p, hsa-miR-4487, hsa-miR-6814-3p, hsa-miR-155-5p, hsa-miR-548bb-3p, hsa-miR-188-3p, hsa-miR-6806-3p, hsa-miR-6783-5p, hsa-miR-516a-3p, hsa-miR-206, hsa-miR-6738-3p, hsa-miR-5195-3p, hsa-miR-2276-3p, hsa-let-7f-5p, hsa-miR-7844-5p, hsa-miR-324-5p, hsa-miR-873-5p, hsa-miR-6751-5p, hsa-miR-92b-3p, hsa-miR-8077, hsa-miR-23a-3p, hsa-miR-4659b-3p,
hsa-miR-644a, hsa-miR-6867-5p, hsa-miR-501-5p, hsa-miR-1185-2-3p, hsa-miR-544b, hsa-miR-609, hsa-miR-15b-5p, hsa-miR-212-3p, hsa-miR-493-5p, hsa-miR-520g-3p, hsa-miR-2681-5p, hsa-miR-29a-3p, hsa-miR-623, hsa-miR-548aq-3p, hsa-miR-6769b-5p, hsa-miR-670-5p, hsa-miR-4721, hsa-let-7f-2-3p, hsa-miR-6130, hsa-miR-6808-5p, hsa-miR-3618, hsa-miR-181a-2-3p, hsa-miR-1224-3p
